Organism: Homo sapiens
Source: Human Phenotype Ontology gene annotations

Genes with this phenotype in their diseases (2):
- SVIL (supervillin): myofibrillar myopathy 10 (OMIM:619040, 2/4)
- DSG2 (desmoglein 2): arrhythmogenic right ventricular dysplasia 10 (OMIM:610193, 1/8)

Phenotype: Increased circulating troponin I concentration
An increased concentration of tropnin I in the blood, which is a cardiac regulatory protein that controls the calcium mediated interaction between actin and myosin. Raised cardiac troponin concentrations are now accepted as the standard biochemical marker for the diagnosis of myocardial infarction.
Identifier: HP:0410173
Synonyms: Increased troponin I level in blood
Parent terms: is a Abnormal cardiac biomarker test
